GO term: regulation of signaling receptor activity
Species: Macaca mulatta
Database: Gene Ontology annotations
Description: Any process that modulates the frequency, rate or extent of a signaling receptor activity. Receptor activity is when a molecule combines with an extracellular or intracellular messenger to initiate a change in cell activity.
Identifier: GO:0010469
Synonyms: regulation of signalling receptor activity
Parent terms: is a regulation of signal transduction; is a regulation of molecular function
Child terms with annotated genes: regulation of neurotransmitter receptor activity (3); negative regulation of signaling receptor activity (1)
Aspect: biological process
Evidence codes: ISS sequence or structural similarity

Genes annotated directly (1):
- CGA (glycoprotein hormones, alpha polypeptide): involved in, ISS

Further genes annotated to more specific terms (4):
- ERRFI1 (ERBB receptor feedback inhibitor 1)
- LYNX1 (Ly6/neurotoxin 1)
- OPRM1 (opioid receptor mu 1)
- SLURP2 (secreted LY6/PLAUR domain containing 2)
